Disease: Baraitser-Winter syndrome 1
Species: Homo sapiens
Database: GenCC gene-disease validity submissions
Identifier: MONDO:0009470

Genes (1):
- ACTB (actin beta): strong (autosomal dominant, Genomics England PanelApp); strong (autosomal dominant, Labcorp Genetics (formerly Invitae)) PMID:327153 PMID:22366783; definitive (autosomal dominant, G2P) PMID:22366783 PMID:25052316; strong (autosomal dominant, PanelApp Australia) PMID:16685646 PMID:22366783
